# Hypotension

Organism: Homo sapiens
Source: Harmonizome dataset DisGeNET Gene-Phenotype Associations
Set type: phenotype
Association: gene-phenotype associations curated from genetic association studies
Measurement: genetic association by data aggregation from genome-wide association and other genetic association studies

Blood pressure that is abnormally low. (Experimental Factor Ontology, EFO_0005251)

Genes (194):
EDN3, SPIB, GSTM1, GCG, OTX2, SULT1A1, REN, TPO, KYNU, MAOB, ADRA1A, HTR1D, GRIN2B, SAA1, GNA11, GLI2, ADORA1, PLAT, LMNB1, AIP, BDKRB2, STAR, NOS1, MEN1, SERPING1,
AR, SERPINA6, CXCL1, RGS2, PAFAH1B1, AVP, PROP1, MMP7, POU2AF1, NFKB2, CFH, SOD1, DOCK11, IRF2BPL, CYB561, DDC, UCN, PGF, S100B, SCNN1A, DBH, RYR1, ACE2, POR, ACE,
IL12RB1, ADM, FGF1, OXT, IRF5, FAP, MMEL1, CTF1, POU1F1, DAXX, NPPA, IL1B, DKK1, HEXB, PDYN, IL12A, IL2, FMR1, AGT, NISCH, SNCA, COQ2, GRIA1, IL6, ALB,
CRP, ADRB1, PRKAG2, F2R, ATP7A, HSD3B2, AAAS, TXNRD2, FTL, CHCHD2, DRD1, YWHAE, NR1I2, PTGER4, CYP11B2, TET2, PNOC, CD46, COL1A1, SCNN1B, ATRX, MUC1, ADK, CFI, TACR1,
HTR1B, CNR1, SOD2, PRKN, LRRK2, CLCNKB, SELENBP1, COL5A2, GNAS, TACR3, CAV1, OPRD1, AGTR1, OPRM1, CCL2, DCTN1, PLAU, TNFSF15, SLC25A20, TP63, PRKCB, TNPO3, TTR, NNT, PPP1R14A,
ARHGEF5, SHBG, NPR3, SLC6A3, EDN2, PTAFR, TIMELESS, OLR1, MAOA, ADORA2A, CASP8, ADRA1B, HRH1, PRRT2, SLC12A3, PLCD1, NEDD4L, CAT, TAC1, CRH, CYP17A1, CDH23, TBX19, SLC9A3, CCHCR1,
HESX1, ABCB1, CYP11A1, MRAP, VIP, LHX4, VHL, DRD2, LTF, NPPB, ASXL1, JAG1, MARK2, PRKCA, ADRA2A, SF3B1, GNB3, DHPS, HAVCR1, HMGCL, ADRB2, CRHR2, XDH, FIGNL1, ELP1,
NR3C2, MC2R, INS, POMC, TNF, EDN1, SLC52A2, CASR, KNG1, SOX3, IFNG, SCNN1G, ACAT1, GHRL, PRL, EBF1, IL1A, MCIDAS, COL5A1

Link: https://www.disgenet.org/browser/0/1/0/C0520541
